rno-miR-19a-5p
Rattus norvegicus, miRDB v6.0

Method: targets predicted by MirTarget, scored from 50 to 100; a score above 80 is most likely real

Predicted targets, score 80 to 90 (8):
Dusp26, Fam120a, Fam13b, Kics2, Olfml3, Palm2akap2, Pdzd8, Snhg11

Predicted targets, score 90 to 100 (1):
Tmem273
